Gene list: csnk2a1
Organism: Homo sapiens
Source: Harmonizome dataset GeneRIF Biological Term Annotations
Set type: biological term
Association: gene-biological term associations from literature-supported statements describing functions of genes
Measurement: association by literature curation
casein kinase 2, alpha 1 polypeptide. Casein kinase II is a serine/threonine protein kinase that phosphorylates acidic proteins such as casein. It is involved in various cellular processes, including cell cycle control, apoptosis, and circadian rhythm. The kinase exists as a tetramer and is composed of an alpha, an alpha-prime, and two beta subunits. The alpha subunits contain the catalytic activity while the beta subunits undergo autophosphorylation. The protein encoded by this gene represents the alpha subunit. While this gene is found on chromosome 20, a related transcribed pseudogene is found on chromosome 11. Three transcript variants encoding two different proteins have been found for this gene. [provided by RefSeq, Jul 2014] (NCBI Entrez Gene Database, 1457)

Genes (3):
- CSNK2A1 (casein kinase 2 alpha 1)
- API5 (apoptosis inhibitor 5)
- NME1 (NME/NM23 nucleoside diphosphate kinase 1)
